Organism: Homo sapiens
Source: Enrichr library Rummagene signatures
Set type: gene sets mined from supplementary tables of open-access papers
Resource: https://rummagene.com/

Labelled down (40):
NCAM2, C4B, RIPOR2, C4B_2, CCDC80, CHODL, PTCHD4, NLGN1, GUCY1B1, SFRP1, IL6, DUSP6, MEST, SULF1, C4A, SYTL5, RGS4, CD200, SERTAD4, FHOD3, ITGA6, DACH1, CSRNP3, CD34, ARHGAP29,
PTN, AASS, MGAT5, GABRE, TNFRSF19, KRT19, LMO7, TMEM130, LAMA4, NDNF, RGS5, RASGRF2, PDE5A, NCKAP5, ATP8B1

Set: PMC7299312-pgen.1008601.s013.xlsx-Down P4 NUP Endo I Endo IV-Unnamed 2
Study: PMC7299312
